# Leber hereditary optic neuropathy with demyelinating disease of CNS

Organism: Mus musculus
Source: Alliance of Genome Resources disease annotations
Evidence codes: IEA electronic annotation

A Leber plus disease characterized by Leber hereditary optic neuropathy and demyelination in the central nervous system.

Associated genes (1):
- Mecr (mitochondrial trans-2-enoyl-CoA reductase): implicated via orthology, IEA based on ETR1 (Sce)

Identifier: DOID:0111756
Synonyms: optic atrophy with demyelinating disease of CNS
Parent terms: is a Leber plus disease; is a Hereditary Central Nervous System Demyelinating Diseases
